SPIROXATRINE
Homo sapiens, Harmonizome dataset DGIdb Drug Targets 2026

Link: https://dgidb.org/results?searchType=drug&searchTerms=SPIROXATRINE
Set type: drug
Association: protein-drug associations by data aggregation and curation
Measurement: association by data aggregation

Genes (10):
ARSA, ADRA2B, ADRA1B, ADRA1D, ADRA2A, HTR2B, ADRA2C, ADRA1A, HTR1A, KCNH2
